extracellularly glycine-gated ion channel activity
Mus musculus, Gene Ontology annotations

Enables the transmembrane transfer of an ion by a channel that opens when glycine is bound by the channel complex or one of its constituent parts on the extracellular side of the plasma membrane.

Identifier: GO:0016933
Synonyms: extracellular-glycine-gated ion channel activity
Parent terms: is a excitatory extracellular ligand-gated monoatomic ion channel activity
Child terms with annotated genes: extracellularly glycine-gated chloride channel activity (6)
Aspect: molecular function
Evidence codes: IEA electronic annotation; ISO sequence orthology; ISS sequence or structural similarity

Genes annotated directly (2):
- Glra1 (glycine receptor, alpha 1 subunit): enables, ISO
- Glrb (glycine receptor, beta subunit): enables, ISO; IEA; ISS PMID:8717357

Further genes annotated to more specific terms (4):
- Glra3 (glycine receptor, alpha 3 subunit)
- Chrm5 (cholinergic receptor, muscarinic 5)
- Glra2 (glycine receptor, alpha 2 subunit)
- Glra4 (glycine receptor, alpha 4 subunit)
